GO term: dol-P-Man:GlcN-acyl-PI alpha-1,4-mannosyltransferase activity
Species: Canis lupus familiaris
Database: Gene Ontology annotations
Description: Catalysis of the reaction: a 2-acyl-6-alpha-D-glucosaminyl-1-(1-radyl,2-acyl-sn-glycero-3-phospho)-1D-myo-inositol + a di-trans,poly-cis-dolichyl beta-D-mannosyl phosphate = a 2-acyl-6-(alpha-D-mannosyl-(1->4)-alpha-D-glucosaminyl)-1-(1-radyl,2-acyl-sn-glycero-3-phospho)-1D-myo-inositol + a di-trans,poly-cis-dolichyl phosphate + H+.
Identifier: GO:0180041
Synonyms: glycosylphosphatidylinositol-mannosyltransferase I activity; GPI-MT-I activity
Parent terms: is a GPI mannosyltransferase activity; is a alpha-1,4-mannosyltransferase activity
Aspect: molecular function
Evidence codes: IEA electronic annotation

Genes annotated directly (1):
- PIGM (phosphatidylinositol glycan anchor biosynthesis class M): enables, IEA
